# positive regulation of rRNA processing

Organism: Schizosaccharomyces pombe
Source: Gene Ontology annotations
Aspect: biological process
Evidence codes: IBA biological aspect of ancestor

Any process that activates or increases the frequency, rate or extent of rRNA processing.

Genes annotated directly (1):
- nan1 (U3 snoRNP-associated protein Nan1): involved in, IBA

Identifier: GO:2000234
Parent terms: is a positive regulation of RNA metabolic process; is a regulation of rRNA processing
Regulates: positively regulates rRNA processing
